Organism: Homo sapiens
Source: Harmonizome dataset GeneRIF Biological Term Annotations
Set type: biological term
Association: gene-biological term associations from literature-supported statements describing functions of genes
Measurement: association by literature curation

Genes (8):
- NEDD8 (NEDD8 ubiquitin like modifier)
- TIMM17B (translocase of inner mitochondrial membrane 17B)
- CTTN (cortactin)
- IQGAP1 (IQ motif containing GTPase activating protein 1)
- SNX9 (sorting nexin 9)
- KRT18 (keratin 18)
- NUCLEOLIN (nucleolin multifunctional protein)
- TRADD (TNFRSF1A associated via death domain)

Set: epec
